Compound: Acriflavine
Species: Homo sapiens
Database: DSigDB
Evidence: text mining of abstracts

Genes named with it (1):
- SETD2 (SET domain containing 2, histone lysine methyltransferase): PMID 23281425, 24101519, 22699503, 22231744, 22061780
